L1-L4 BONE MINERAL DENSITY X SERUM URATE LEVELS INTERACTION
Homo sapiens, Enrichr library GWAS Catalog 2025

Set type: genes mapped to variants associated with a trait
Resource: https://www.ebi.ac.uk/gwas

Genes (32):
RBM20, DPYS, KCNH1, LSAMP, SLC7A9, SH3TC2, LTBP1, PTPRD, ROBO1, XDH, FAM3B, CDH13, EGFR, PRR35, PAPPA2, CPNE4, FHIT, CEP89, KCNMB4, SNX9, FAM193B, SRC, ACYP2, ADGRL1, SLC27A5,
UGT1A8, CACNA2D1, MARK4, PRDM6, LCP1, NAV2, RIC1
